Organism: Mus musculus
Source: Mouse Genome Informatics, Mammalian Phenotype annotations of single-gene genotypes

Genes whose perturbation gives this phenotype (1):
- Gsc (goosecoid homeobox): Gsc<tm1Pgr>/Gsc<tm1Pgr> PMID:7555718; Gsc<tm1Bhr>/Gsc<tm1Bhr> PMID:7555726

Further genes annotated to more specific terms (2):
- Kl (klotho)
- Prrx1 (paired related homeobox 1)

Phenotype: small malleus manubrium
reduced size of the handle of the malleus
Identifier: MP:0008376
Synonyms: decreased malleus manubrium size; reduced malleus manubrium size; small handle of malleus; small malleal manubrium; small malleus handle; small manubrium mallei
Parent terms: is a abnormal malleus manubrium morphology
Child terms with annotated genes: short malleus manubrium (2)
